Organism: Homo sapiens
Source: miEAA, GO Annotations mature

microRNAs (6):
hsa-let-7c-5p, hsa-let-7e-5p, hsa-miR-125a-5p, hsa-miR-125b-5p, hsa-miR-149-3p, hsa-miR-99a-5p

microRNA set: negative regulation of receptor signaling pathway via STAT (GO:1904893)
